Ferroptosis suppressors, FerrDb: gene and evidence
Organism: Homo sapiens

SUFU: SUFU suppresses ferroptosis sensitivity in breast cancer cells via Hippo/YAP pathway [SUFU inhibits YAP, YAP promotes ACSL4, ACSL4 promotes Ferroptosis; validated; PMID 35800779]
PELATON: PELATON Is a Novel Ferroptosis Suppressor in GBM [PELATON promotes SLC7A11, SLC7A11 inhibits Ferroptosis, PELATON inhibits ACSL4, ACSL4 promotes Ferroptosis, PELATON inhibits COX2, COX2 promotes Ferroptosis; validated; PMID 35574340]
Uc.339: The results indicated that Uc.339 knockdown promoted the ferroptosis of A549 and H1299 and this promotion is reversed by miR-339 inhibitors [Uc.339 inhibits miR-339, miR-339 inhibits SLC7A11, SLC7A11 inhibits Ferroptosis; validated; PMID 35399708]
BCAT1: Overall, this study demonstrated that BCAT1/BCAT2 could alleviate MI-induced ferroptosis through the activation of the Keap1/Nrf2/HO-1 pathway and RUS exerted cardioprotective effects via BCAT1/BCAT2 [BCAT1 promotes (Keap1/Nrf2/HO-1), (Keap1/Nrf2/HO-1) inhibits Ferroptosis; validated; PMID 35326233] BCAT1 downregulation sensitizes MSCs to ferroptosis [BCAT1 promotes GPX4, GPX4 inhibits Ferroptosis; validated; PMID 36808838] BCAT1 alleviates early brain injury by inhibiting ferroptosis through PI3K/AKT/mTOR/GPX4 pathway after subarachnoid hemorrhage [BCAT1 promotes (PI3K/AKT/mTOR), (PI3K/AKT/mTOR) inhibits Ferroptosis; validated; PMID 38871197]
MIR222: Further study showed that TFRC was a target of miR-222, and miR-222 promoted LX-2 cell activation through suppressing TFRC-induced ferroptosis in LX-2 cells [MIR222 inhibits TFRC, TFRC promotes Ferroptosis; validated; PMID 34978008]
MIR6077: miR-6077 protects LUAD cells from CDDP/PEM-induced ferroptosis by directly targeting KEAP1 [MIR6077 inhibits KEAP1, KEAP1 promotes Ferroptosis; validated; PMID 35505963]
USP22: USP22 suppressed HG-induced ferroptosis in pancreatic β cells by stabilizing SIRT1 expression [USP22 promotes SIRT1, SIRT1 promotes GPX4, GPX4 inhibits Ferroptosis, SIRT1 inhibits TFR1, TFR1 promotes Ferroptosis; validated; PMID 35761309] Overexpression of USP22 ameliorates LPS-induced endometrial stromal cells inflammation and modulates cells decidualization by inhibiting ferroptosis [USP22 inhibits Ferroptosis; validated; PMID 38896999] Taken together, these results suggested that inhibition of USP22 enhances ferroptosis sensitivity by downregulating SCD, thereby contributing to the reduction of melanoma metastasis [USP22 promotes SCD, SCD inhibits Ferroptosis; validated; PMID 39135915]
LINC01606: LINC01606 suppresses colon cancer cell ferroptosis [LINC01606 inhibits Ferroptosis; validated; PMID 35485210]
PTPMT1: PTPMT1 inhibits ferroptosis by suppressing the expression of ACSL4 and upregulating SLC7A11 in Panc-1 cells [PTPMT1 inhibits ACSL4, ACSL4 promotes Ferroptosis, PTPMT1 promotes SLC7A11, SLC7A11 inhibits Ferroptosis; validated; PMID 35000852]
NPC1: All these results suggest that NPC1 deficiency induced ferroptosis in HEI-OC1 cells [NPC1 inhibits Ferroptosis; validated; PMID 35936782]
circACAP2: Circular RNA circACAP2 Suppresses Ferroptosis of Cervical Cancer during Malignant Progression by miR-193a-5p/GPX4 [circACAP2 inhibits miR-193a-5p, miR-193a-5p inhibits GPX4, GPX4 inhibits Ferroptosis; validated; PMID 35847361]
APOE: ApoE suppresses ferroptosis by inhibiting ferritin degradation through ferritinophagy [ApoE promotes (PI3K/AKT), (PI3K/AKT) inhibits Ferroptosis; validated; PMID 35484240]
KAT6B: The Overexpression of KAT6B Represses Ferroptosis of Glioma Cells [KAT6B promotes STAT3, STAT3 inhibits Ferroptosis; validated; PMID 35432536]
PRDX2: Knockdown of PRDX1, PRDX2, PRDX4, PRDX6 or HO-1 in HSCs, to varying extent, elevated cellular ROS levels and induced ferroptosis [PRDX2 inhibits Ferroptosis; validated; PMID 35646542] In conclusion, overexpression of PRDX2 in ADSCs enhanced the therapeutic effect in a rat model of neurogenic erectile dysfunction by inhibiting ferroptosis via regulation of the GPX4/ACSL4 axis [PRDX2 promotes GPX4, GPX4 inhibits ACSL4, ACSL4 promotes Ferroptosis; validated; PMID 36819780]
PRDX4: Knockdown of PRDX1, PRDX2, PRDX4, PRDX6 or HO-1 in HSCs, to varying extent, elevated cellular ROS levels and induced ferroptosis [PRDX4 inhibits Ferroptosis; validated; PMID 35646542]
MALAT1: Knockdown of MALAT1 facilitates erastin-induced ferroptosis in EESCs [MALAT1 inhibits miR-145-5p, miR-145-5p inhibits MUC1, MUC1 inhibits Ferroptosis; validated; PMID 35399101]
NSUN5: NSUN5 inhibits BMSC ferroptosis [NSUN5 promotes FTH1, FTH1 inhibits Ferroptosis, NSUN5 promotes FTL, FTL inhibits Ferroptosis; validated; PMID 35249107] NSUN5 inhibits ferroptosis in LO2 cells [NSUN5 inhibits Ferriotisus; validated; PMID 38014838] NSUN5 inhibited ferroptosis including decreasing cell viability and increasing levels of lipid ROS and Fe2+ in GC cells [NSUN5 promotes FTH1, FTH1 inhibits Ferroptosis; validated; PMID 37528314]
APOC1: APOC1 knockdown increases ferroptosis in GBM cells [APOC1 inhibits KEAP1, KEAP1 inhibits NRF2, NRF2 inhibits Ferroptosis, APOC1 promotes CBS, CBS promotes GPX4, GPX4 inhibits Ferroptosis; validated; PMID 35581292] Inhibition of Apoc1 reverses resistance of sorafenib by promoting ferroptosis in esophageal cancers [Apoc1 promotes GPX4, GPX4 inhibits Ferroptosis; validated; PMID 37804922] APOC1 gene promoted cell growth, and the gene reduced ferroptosis of NSCLC [APOC1 inhibits Ferroptosis; validated; PMID 38241194] M2-Exos-derived Apoc1 promoted ferroptosis resistance by inhibiting USP40 binding to ACSF2 and promoting ACSF2 ubiquitination and degradation, thus enhancing OS development [APOC1 inhibits ACSF2, ACSF2 promotes Ferroptosis; validated; PMID 39041949]
PSEN1: Presenilins suppress ferroptosis [PSEN1 promotes GPX4, GPX4 inhibits Ferroptosis; validated; PMID 35449212]
PSEN2: Presenilins suppress ferroptosis [PSEN2 promotes GPX4, GPX4 inhibits Ferroptosis; validated; PMID 35449212]
LINC01134: Silenced LINC01134 Enhances Oxaliplatin Sensitivity by Facilitating Ferroptosis Through GPX4 in Hepatocarcinoma [LINC01134 promotes GPX4, GPX4 inhibits Ferroptosis; validated; PMID 35875091]
HNRNPL: HnRNP L inhibits Jurkat T cells-mediated ferroptosis of CRPC cells via the YY1/PD-L1 axis [HNRNPL promotes YY1, YY1 promotes PD-L1, PD-L1 inhibits Ferroptosis; validated; PMID 35256940]
IL9: IL-9 regulates fatty acid oxidation through p-STAT3 signaling to resist tumor- or ROS-induced ferroptosis in Tc9 cells [IL-9 promotes STAT3, STAT3 inhibits Ferroptosis; validated; PMID 35192544]
UBIAD1: The upregulated UBIAD1 levels prevented brain tissues and neuronal impairments by inhibiting ferroptosis and lipid peroxidation during cerebral I/R [UBIAD1 inhibits Ferroptosis; validated; PMID 35379328]
TCF4: Concordantly, TCF4 deficiency promotes cisplatin-induced ferroptosis in vitro and in vivo [TCF4 promotes GPX4, GPX4 inhibits  Ferroptosis; validated; PMID 35534546]
